Organism: Mus musculus
Source: CellMarker 2.0
Tissue: Bone marrow
Condition: normal

Marker genes (1):
- Siglech (sialic acid binding Ig-like lectin H): single-cell sequencing (PMID 29915358)

Cell type: Plasmacytoid dendritic cell, Bone marrow
Cell Ontology: CL:0000784
Papers: Single-cell characterization of haematopoietic progenitors and their trajectories in homeostasis and perturbed haematopoiesis. Nature cell biology 2018 (PMID 29915358)
